autosomal dominant sideroblastic anemia 4
Mus musculus, Alliance of Genome Resources disease annotations

A sideroblastic anemia characterized by an autosomal dominant inheritance pattern.

Identifier: DOID:0060335
Synonyms: AUTOSOMAL DOMINANT SIDEROBLASTIC ANEMIA; SIDBA4; sideroblastic anemia 4
Parent terms: is a autosomal dominant disease; is a sideroblastic anemia
Evidence codes: IEA electronic annotation

Associated genes (1):
- Hspa9 (heat shock protein family A (Hsp70) member 9): implicated via orthology, IEA based on HSPA9 (Hsa)
